complex cortical dysplasia with other brain malformations 13
Drosophila melanogaster, Alliance of Genome Resources disease annotations

A complex cortical dysplasia with other brain malformations characterized by global developmental delay with impaired intellectual development that has material basis in heterozygous mutation in the DYNC1H1 gene on chromosome 14q32.31.

Identifier: DOID:0070043
Synonyms: autosomal dominant intellectual developmental disorder 13; autosomal dominant mental retardation 13; autosomal dominant mental retardation 13, with neuronal migration defects; autosomal dominant mental retardation with neuronal migration defects; autosomal dominant non-syndromic intellectual disability 13; CDCBM13
Parent terms: is a autosomal dominant disease; is a complex cortical dysplasia with other brain malformations
Evidence codes: IEA electronic annotation

Associated genes (1):
- Dhc64C (Dynein heavy chain 64C): implicated via orthology, IEA based on DYNC1H1 (Hsa)
